Organism: Homo sapiens
Source: DisGeNET, all sources
Class: Sign or Symptom

Score below 0.1, mostly text-mined (30):
- PIK3CA (phosphatidylinositol-4,5-bisphosphate 3-kinase catalytic subunit alpha)
- PIK3CB (phosphatidylinositol-4,5-bisphosphate 3-kinase catalytic subunit beta)
- PIK3CD (phosphatidylinositol-4,5-bisphosphate 3-kinase catalytic subunit delta)
- PIK3CG (phosphatidylinositol-4,5-bisphosphate 3-kinase catalytic subunit gamma)
- AKT1 (AKT serine/threonine kinase 1)
- AR (androgen receptor)
- CCND1 (cyclin D1)
- CASP8 (caspase 8)
- CD28 (CD28 molecule)
- CTNNB1 (catenin beta 1)
- EPHB2 (EPH receptor B2)
- ESR1 (estrogen receptor 1)
- FLT3 (fms related receptor tyrosine kinase 3)
- MTOR (mechanistic target of rapamycin kinase)
- GTF2H1 (general transcription factor IIH subunit 1)
- IL17A (interleukin 17A)
- PLG (plasminogen)
- MAPK1 (mitogen-activated protein kinase 1)
- MAP2K7 (mitogen-activated protein kinase kinase 7)
- STAT3 (signal transducer and activator of transcription 3)
- THY1 (Thy-1 cell surface antigen)
- TYRO3 (TYRO3 protein tyrosine kinase)
- SQSTM1 (sequestosome 1)
- MAP4K4 (mitogen-activated protein kinase kinase kinase kinase 4)
- AGR2 (anterior gradient 2, protein disulphide isomerase family member)
- KHDRBS1 (KH RNA binding domain containing, signal transduction associated 1)
- NUP62 (nucleoporin 62)
- DCTN4 (dynactin subunit 4)
- ORAI1 (ORAI calcium release-activated calcium modulator 1)
- LRRK2 (leucine rich repeat kinase 2)

Disease: Virchow's node (disorder)
UMLS: C0272401
